Organism: Xenopus tropicalis
Source: Gene Ontology annotations
Aspect: molecular function
Evidence codes: IBA biological aspect of ancestor; IEA electronic annotation; ISS sequence or structural similarity

Genes annotated directly (2):
- nprl2 (NPR2 like, GATOR1 complex subunit): contributes to, IBA
- flcn (folliculin): enables, IEA; ISS | contributes to, IBA

Genes annotated directly: enables, IEA; IBA (104):
acap2, acap3, adap1, adap1l, adap2, agap1, agap2, agap3, arap1, arap2, arfgap1, arfgap2, arfgap3, arhgap1, arhgap10, arhgap11a, arhgap11a.2, arhgap12, arhgap15, arhgap17, arhgap18, arhgap19, arhgap20, arhgap20b, arhgap22,
arhgap24, arhgap25, arhgap26, arhgap27, arhgap28, arhgap29, arhgap30, arhgap31, arhgap32, arhgap33, arhgap35, arhgap36, arhgap4, arhgap40, arhgap42, arhgap44, arhgap45, arhgap5, arhgap6, arhgap8, arhgap9, asap1, asap2, asap3, cacna1d,
chn1, dlc1, evi5, evi5l, garnl3, git1, git2, gmip, LOC100485974, LOC100490096, LOC116411584, nf1, ophn1, rab3gap1, rabgap1, rabgap1l, racgap1, racgap1.2, ralbp1, ralgapa1, ralgapa2, ralgapb, rangap1, rap1gap2, rasa1,
rasa2, rasa3, rasa4, rasal1, rgs12, rgs14, rgs6, sgsm1, sgsm2, sh3bp1, sipa1, sipa1l1, sipa1l2, sipa1l3, smap1, smap2, srgap1, stard13, stard8, syde2, tagap, tbc1d10a, tbc1d10b, tbc1d15, tbc1d17,
tbc1d20, tbcd, tsc2, XB5826631

Genes annotated directly: enables, IEA (34):
- abr
- acap1 (ArfGAP with coiled-coil, ankyrin repeat and PH domains 1)
- agfg1 (ArfGAP with FG repeats 1)
- arap3 (ArfGAP with RhoGAP domain, ankyrin repeat and PH domain 3)
- arhgap21
- arhgap23
- arhgef1 (Rho guanine nucleotide exchange factor 1)
- bcr
- chm (choroideremia (Rab escort protein 1))
- chn2 (chimerin 2)
- depdc1 (DEP domain containing 1)
- depdc1b (DEP domain containing 1B)
- depdc5 (DEP domain containing 5)
- dock4 (dedicator of cytokinesis 4)
- dock5 (dedicator of cytokinesis 5)
- ect2 (epithelial cell transforming 2)
- fam13a (family with sequence similarity 13 member A)
- fam13b (family with sequence similarity 13 member B)
- inpp5b (inositol polyphosphate-5-phosphatase B)
- LOC101733051 (tuberin-like)
- LOC116412125 (rap1 GTPase-activating protein 2-like)
- LOC116412347 (protein FAM13A-like)
- myo9a (myosin 9a)
- myo9b (myosin IXB)
- ocrl (oculocerebrorenal syndrome of Lowe)
- pik3r1 (phosphoinositide-3-kinase regulatory subunit 1)
- pik3r2 (phosphoinositide-3-kinase regulatory subunit 2)
- rabep1
- rabep2
- rgs10 (regulator of G-protein signaling 10)
- rp2
- smcr8 (Smith-Magenis syndrome chromosome region, candidate 8)
- srgap2
- srgap3

Genes annotated directly: enables, IBA (53):
- arhgap39
- dab2ip (DAB2 interacting protein)
- deptor (DEP domain containing MTOR interacting protein)
- deptorl (DEP domain containing MTOR interacting protein like)
- drc5 (dynein regulatory complex subunit 5)
- elmod1 (ELMO/CED-12 domain containing 1)
- elmod2 (ELMO/CED-12 domain containing 2)
- gnaq (guanine nucleotide binding protein (G protein), q polypeptide)
- grtp1 (growth hormone regulated TBC protein 1)
- iqgap1
- iqgap2
- iqgap3
- llgl1 (LLGL1, scribble cell polarity complex component)
- llgl2 (LLGL2, scribble cell polarity complex component)
- ndnfl1 (neuron-derived neurotrophic factor like 1)
- prex1 (phosphatidylinositol-3,4,5-trisphosphate-dependent Rac exchange factor 1)
- prex2 (phosphatidylinositol-3,4,5-trisphosphate-dependent Rac exchange factor 2)
- rad18 (RAD18, E3 ubiquitin protein ligase)
- rasal2
- rasal3
- rgs13 (regulator of G-protein signaling 13)
- rgs16 (regulator of G-protein signaling 16)
- rgs17 (regulator of G-protein signaling 17)
- rgs18 (regulator of G-protein signaling 18)
- rgs19 (regulator of G-protein signaling 19)
- rgs2 (regulator of G-protein signaling 2)
- rgs20 (regulator of G-protein signaling 20)
- rgs21 (regulator of G-protein signaling 21)
- rgs3 (regulator of G-protein signaling 3)
- rgs4 (regulator of G-protein signaling 4)
- rgs5 (regulator of G-protein signaling 5)
- rgs8 (regulator of G-protein signaling 8)
- rgs9 (regulator of G-protein signaling 9)
- sec23a (Sec23 homolog A, COPII coat complex component)
- sec23b (Sec23 homolog B, COPII coat complex component)
- senp5 (SUMO specific peptidase 5)
- sgsm3 (small G protein signaling modulator 3)
- stxbp5 (syntaxin binding protein 5 (tomosyn))
- stxbp5l (syntaxin binding protein 5L)
- syngap1
- tbc1d12 (TBC1 domain family member 12)
- tbc1d13 (TBC1 domain family member 13)
- tbc1d14 (TBC1 domain family member 14)
- tbc1d16 (TBC1 domain family member 16)
- tbc1d22a (TBC1 domain family member 22A)
- tbc1d22b (TBC1 domain family member 22B)
- tbc1d25 (TBC1 domain family member 25)
- tbc1d2b (TBC1 domain family member 2B)
- tbc1d5 (TBC1 domain family member 5)
- tbc1d7 (TBC1 domain family member 7)
- thy1 (Thy-1 cell surface antigen)
- usp6nl (USP6 N-terminal like)
- usp6nl2 (USP6 N-terminal-like protein 2)

GO term: GTPase activator activity
Binds to and increases the activity of a GTPase, an enzyme that catalyzes the hydrolysis of GTP.
Identifier: GO:0005096
Synonyms: GAP activity
Parent terms: is a enzyme activator activity; is a GTPase regulator activity
